microRNA set: GO0000444 mis12 mind type complex
Species: Homo sapiens
Database: miEAA, miRWalk GO mature

microRNAs (9):
- hsa-let-7b-5p
- hsa-miR-10a-5p
- hsa-miR-16-5p
- hsa-miR-192-5p
- hsa-miR-193b-3p
- hsa-miR-215-5p
- hsa-miR-26b-5p
- hsa-miR-32-5p
- hsa-miR-421
